PMC4672198 F2
Homo sapiens, Enrichr library PFOCR Pathways 2023

Study: PMC4672198
Set type: genes read from a pathway figure of a published paper
Resource: https://pfocr.wikipathways.org/

Genes (9):
EDNRB, KIT, EDN3, SOX10, KITLG, PAX3, LEF1, MITF, MC1R
